Compound: PD227963
Species: Homo sapiens
Database: Probes & Drugs

Targets (13):
- ALDH1A1 (aldehyde dehydrogenase 1 family member A1): biochemical pActivity 4.6
- AMPC: biochemical pActivity 5.85
- BLM (BLM RecQ like helicase): biochemical pActivity 4.47
- CTDSP1 (CTD small phosphatase 1): biochemical pActivity 5.51
- KMT2A (lysine methyltransferase 2A): biochemical pActivity 4.7
- MAPT (microtubule associated protein tau): biochemical pActivity 4.8
- MEN1 (menin 1): biochemical pActivity 4.7
- NPC1 (NPC intracellular cholesterol transporter 1): biochemical pActivity 5.55
- POLB (DNA polymerase beta): biochemical pActivity 5.05
- RAB9A (RAB9A, member RAS oncogene family): biochemical pActivity 5.4
- RORC (RAR related orphan receptor C): biochemical pActivity 4.62
- SMN1 (survival of motor neuron 1, telomeric): biochemical pActivity 5.0
- TDP1 (tyrosyl-DNA phosphodiesterase 1): biochemical pActivity 4.65
